Cytokine Signaling in Immune system
Homo sapiens, miEAA, miRPathDB Reactome mature

microRNAs (116):
hsa-let-7a-5p hsa-let-7c-5p hsa-let-7e-5p hsa-let-7g-5p hsa-miR-1-3p hsa-miR-101-3p hsa-miR-1181 hsa-miR-124-3p hsa-miR-125a-5p hsa-miR-125b-1-3p hsa-miR-125b-5p hsa-miR-126-3p hsa-miR-1268a hsa-miR-1268b hsa-miR-1276 hsa-miR-1277-3p hsa-miR-132-3p hsa-miR-133b hsa-miR-135a-5p hsa-miR-138-5p hsa-miR-139-5p hsa-miR-140-5p hsa-miR-143-3p hsa-miR-145-5p hsa-miR-146a-5p
hsa-miR-146b-5p hsa-miR-148a-3p hsa-miR-152-3p hsa-miR-155-5p hsa-miR-15a-5p hsa-miR-15b-5p hsa-miR-16-5p hsa-miR-181a-5p hsa-miR-181b-5p hsa-miR-184 hsa-miR-185-5p hsa-miR-186-5p hsa-miR-1909-3p hsa-miR-193a-3p hsa-miR-194-5p hsa-miR-195-5p hsa-miR-199a-3p hsa-miR-199a-5p hsa-miR-200a-3p hsa-miR-200b-3p hsa-miR-200c-3p hsa-miR-203a-3p hsa-miR-203a-5p hsa-miR-205-5p hsa-miR-206
hsa-miR-21-5p hsa-miR-212-3p hsa-miR-214-3p hsa-miR-218-1-3p hsa-miR-218-5p hsa-miR-22-3p hsa-miR-221-3p hsa-miR-222-3p hsa-miR-223-3p hsa-miR-224-5p hsa-miR-23a-3p hsa-miR-23b-3p hsa-miR-26a-5p hsa-miR-29a-3p hsa-miR-29b-3p hsa-miR-30a-3p hsa-miR-30c-5p hsa-miR-30d-3p hsa-miR-30e-3p hsa-miR-331-3p hsa-miR-33b-5p hsa-miR-346 hsa-miR-34a-5p hsa-miR-365a-3p hsa-miR-374b-5p
hsa-miR-378a-3p hsa-miR-3919 hsa-miR-3927-5p hsa-miR-423-3p hsa-miR-4288 hsa-miR-429 hsa-miR-433-3p hsa-miR-4471 hsa-miR-448 hsa-miR-451a hsa-miR-4677-3p hsa-miR-4724-5p hsa-miR-4804-5p hsa-miR-483-3p hsa-miR-493-3p hsa-miR-494-3p hsa-miR-497-5p hsa-miR-502-5p hsa-miR-503-3p hsa-miR-503-5p hsa-miR-550a-3p hsa-miR-599 hsa-miR-6068 hsa-miR-624-5p hsa-miR-632
hsa-miR-642b-5p hsa-miR-651-3p hsa-miR-668-3p hsa-miR-6716-5p hsa-miR-6722-3p hsa-miR-6750-5p hsa-miR-6822-5p hsa-miR-708-5p hsa-miR-8059 hsa-miR-8080 hsa-miR-892b hsa-miR-9-3p hsa-miR-95-3p hsa-miR-96-3p hsa-miR-96-5p hsa-miR-98-5p
